ATPase regulator activity
Homo sapiens, miEAA, miRPathDB GO Molecular function mature

microRNAs (1):
hsa-miR-193b-3p
